utilization of carbon source: absent (ethanol | glycerol)
Saccharomyces cerevisiae S288C, Saccharomyces Genome Database phenotype annotations

Parent terms: is a utilization of carbon source: absent

Genes whose perturbation gives this phenotype (2):
- SGF29 (Sgf29p): null, classical genetics PMID:21734642
- ADK1 (adenylate kinase ADK1): null, classical genetics PMID:18433446
